Notch signaling involved in heart development
Homo sapiens, Harmonizome dataset GO Biological Process Annotations 2023

The series of molecular signals initiated by binding of an extracellular ligand to a Notch receptor on the surface of the target cell and contributing to the progression of the heart over time. (Gene Ontology, GO_0061314)

Link: http://amigo.geneontology.org/amigo/term/GO_0061314
Set type: biological process
Association: gene-biological process associations from curated gene annotations
Measurement: association by literature curation

Genes (11):
SNAI2, HEYL, JAG1, GALNT11, SNAI1, NOTCH2, NOTCH1, DLL4, HEY1, RBPJ, HEY2
